Organism: Homo sapiens
Source: ChEA3 tissue library, liver
Content: genes co-expressed with the factor in samples of this tissue

Co-expressed genes (300):
NR2C2, ZBTB40, BTAF1, PIKFYVE, PPP4R3A, UBE4A, ZNF510, SF3B1, SOS1, MYSM1, WDR11, TNKS2, SLC9A6, MIER3, ZNF304, SPAG9, SP3, ZNF222, NFRKB, RP11-192M23.1, CDK13, RALGAPB, AP1G1, DDX42, ZNF318,
VPS13A, NAP1L4P1, ATP2A2, PRPF39, PCYT1A, JADE3, STT3B, TUT4, FOXJ3, CCDC93, ASXL1, OCRL, RPS6KB1, ZSCAN12, SLC25A36, DYRK1A, CCNJ, ZKSCAN8, TRIP12, FNBP4, PKN2, PTAR1, ZMYM3, SCAF8, HOOK3,
NRDC, KDM3B, ZNF841, ZNF558, FBXO11, LIG3, ZNF160, ERMP1, RGPD6, TSC1, AFDN, SENP6, RBAK, HIPK1, DDB1, MIS12, HEATR5B, PUM2, ZC3H7A, GSE1, KDM5C, NFYA, ZDHHC17, USP25, PRR14L,
MED23, HP1BP3, OTUD3, YTHDC1, ZNF614, ATG14, DMXL1, PAPOLA, SLC7A6, GBF1, STRN, HERC2P3, MOSPD1, INTS2, DPY19L3, RCBTB1, ZFP91, SMARCA1, CANX, ALS2, IDE, RANBP2, OGA, PTBP3, NCBP3,
ZNF761, MEX3C, SIPA1L1, DDX6, DLG1, UBA6, TSTD2, WDR27, USP24, AMMECR1L, SNX19, KDM4C, AC078899.3, HSP90B1, ZNF621, MARCHF6, ZNF225, TTC17, PGBD1, EPG5, PDS5A, SLC30A6, DHX15, SEC31A, KDM6A,
RBM39, BRD2, USP7, CAB39, CNOT1, BTN2A3P, ANAPC4, IREB2, GOLGA3, AGFG1, EIF3A, RC3H2, ZNF202, RP11-488L18.4, BRPF3, TASOR2, ZNF224, ATP13A3, XPO1, ZNF75D, DNA2, AKAP8, BCORL1, POLR2B, TNPO2,
NUP153, RBM5, DYNC1LI2, WASH5P, ATXN1L, ZNF561, XPO4, DIP2B, ZNF177, NKTR, PAXBP1, ANKRD17, PBX2, HSPA5, CREBZF, IWS1, SECISBP2L, ADNP2, ZNF165, VN1R51P, GXYLT1, ZBTB11, SUCO, LMTK2, RAD23B,
PUM1, KPNA1, SLC1A3, PDCL3P4, PLEKHH1, CLTC, UBXN7, SUDS3, TIA1, SMARCAD1, ARFGEF2, VIRMA, OCLN, USP12, PRP4K, GPC3, MFN1, PRSS46P, NAA25, RCC2P6, LEMD3, OTX2, ANKRD13A, RP11-228M15.1, ZNF146,
GUCA1B, CTAGE7P, SEC24C, SLC9A7, ENTPD4, AFF1, SETX, AK4, ZNF223, AKAP10, FEM1B, HS6ST2, HYOU1, C5, CLASP2, DNAJC10, TMEM131, UGGT1, CAND1, INO80, ECPAS, PLEKHA8, OXSR1, RPS6KA3, TOPBP1,
PICALM, ACIN1, SON, ARHGAP19, FLRT3, LAMA1, SCMH1, GLYR1, LNX2, NT5C2, ZBTB6, FAF2, PIK3C2A, ZFP28, AFP, RICTOR, SRSF11, AC084219.2, COL4A5, APAF1, ZNF211, RELCH, ZNF607, EDRF1, CALR,
EXOC5, KHNYN, DOCK3, LTN1, FAR1, WWC2, CAPRIN2, MTCO3P29, SOCS4, USP48, DDX3X, GTF2I, NRAS, UBR5, CEP95, ADAM17, UBN2, HERC2P2, KIDINS220, DHX32, MED13, ZNF711, ZBTB34, CCNT2, DDX52,
RFX6, ZBTB5, OFD1, USP34, RANBP6, CASK, DHX38, MSTO2P, MSANTD2, CAPN14, ZRANB3, PHF8, USO1, IGF2BP2, ATG2B, PDIA4, TET3, PDIA6, GANAB, PANK3, POLG, RADX, KMT5A, SETD5, OSBPL8

Transcription factor: PRDM10 (PR/SET domain 10)
